Cell type: T cell, Brain, Lymphoma
Species: Homo sapiens
Database: CellMarker 2.0
Cell Ontology: CL:0000084
Papers: A new xenograft model of primary central nervous system lymphoma. Journal of neuro-oncology 1999 (PMID 10533727)
Tissue: Brain
Condition: Lymphoma

Marker genes (1):
- CD45RO: experiment (PMID 10533727)
